PMC2928685 F1
Homo sapiens, Enrichr library PFOCR Pathways 2023

Study: PMC2928685
Set type: genes read from a pathway figure of a published paper
Resource: https://pfocr.wikipathways.org/

Genes (9):
- IGL (immunoglobulin lambda locus)
- MDM2 (MDM2 proto-oncogene)
- NANOG (Nanog homeobox)
- PC (pyruvate carboxylase)
- PCX
- PTEN (phosphatase and tensin homolog)
- SAG (S-antigen visual arrestin)
- SMO (smoothened, frizzled class receptor)
- SOX2 (SRY-box transcription factor 2)
